Disease: Barrett's adenocarcinoma
Species: Drosophila melanogaster
Database: Alliance of Genome Resources disease annotations
Identifier: DOID:7941
Synonyms: adenocarcinoma arising in Barrett's mucosa; Barrett adenocarcinoma
Parent terms: is a esophagus adenocarcinoma
Evidence codes: IEA electronic annotation

Associated genes (1):
- Gpxl (Glutathione peroxidase-like): implicated via orthology, IEA based on GPX3 (Hsa)
